# positive regulation of gamma-delta T cell differentiation (GO:0045588)

Organism: Rattus norvegicus
Source: miEAA, GO Annotations indirect mature

microRNAs (1):
- rno-miR-542-3p
